# INSM2 (INSM transcriptional repressor 2)

Organism: Homo sapiens
Source: ChEA3 tissue library, osteoblast
Content: genes co-expressed with the factor in samples of this tissue

Co-expressed genes (300):
RP11-759A9.2, OR7E145P, HMX2, CTD-2396E7.7, LL22NC03-88E1.17, FRG2IP, OR4C7P, RP11-3K16.1, RP11-639F1.2, MTCO2P31, OR7A15P, RAB28P1, GUCA2B, RP11-98P2.1, ADAM2, GSG1L2, PRSS29P, OR5M13P, UBE2WP1, MARK2P5, FAM30B, IGLV6-57, RP11-158I3.1, TMPRSS11E, TEX47,
MTCYBP29, CYP4F44P, RP11-515C16.1, UGT2B28, GOLGA5P1, RP11-630H24.3, MTCO3P20, SOX14, AC138623.1, AF228730.5, BCRP6, DHFRP2, DUXAP3, RP11-399L7.3, RP11-463J7.3, RP11-507F16.1, RPSAP65, TRAPPC2P7, AC009892.2, AC079907.1, HMGN2P22, LOC401913, RBMY1F, RP11-104D21.2, RP11-10F11.3,
RP11-191L9.5, RP11-393B14.2, RP11-488I4.2, RP11-812E19.13, ELOCP12, ELOCP6, TRBV7-7, VN1R65P, CTB-49A3.1, FLT1P1, KRT18P43, MED13P1, MTND1P17, OR4A21P, RHAG, RP11-12N13.2, RP11-368M16.8, RP11-424I3.1, RPL12P5, OSBPL9P4, RP11-496B10.1, TRAJ42, AC009541.1, ZNF965P, OR51A8P,
TRAJ16, CETN1, IGHV1-3, OR4A5, RP11-427E4.1, PKP4P1, RBMY1J, GU182352.1, SIGLEC22P, BCL9P1, OR6C64P, RP1-101K10.4, RP11-134L4.2, RP11-321E2.8, RP11-321E2.9, RNF19BPY, RPS23P6, RP11-107P7.6, OR4C48P, RP11-404F10.5, RP11-358D17.1, AC006326.3, AC073476.1, AC004022.8, KRT126P,
TUBB8P4, PRAP1, UGT2B27P, RP5-1128N12.2, RP11-580P21.1, RP11-690D19.1, DEFB105A, RP11-247I13.6, RP11-263C16.2, RP11-229C3.4, OR1E3, RP11-693I21.1, RPL19P18, OR4F15, GSTA9P, RP11-583F24.3, CTD-2037K23.1, OR1D3P, LGALS7, IL23R, AC055733.1, CKS1BP7, TEX13D, RP11-432M8.9, OR2W5,
ZNF648, SSX2, DEFB118, OR2T35, CTD-2014B16.1, AC010412.1, AC022405.1, RP1-249H1.3, OR2AK2, RP11-521C20.1, RPA2P2, DEFB4B, CFAP141, POTEM, SNX18P23, AMMECR1LP1, CTB-25J19.1, KRTAP10-12, CRYBA1, LCE1E, TCEAL5, RP11-218F4.2, BORCS7-ASMT, KRTAP10-2, MTATP6P9,
RP11-716D19.1, CICP11, CTB-70D19.1, RP11-508N22.6, PNLIPRP2, HBA1, RP11-662I13.1, RP11-603J24.7, AC007969.5, RPL23AP36, LYZL2, FEM1AP3, RP3-344J20.3, IGLV2-23, REM2, RP11-10G12.1, SATL1, HNRNPH1P2, MLIP, RP11-169D4.3, SEMG2, RP11-476I15.6, SERPINA2, ACTR3BP2, KRTAP4-4,
LHX3, CH17-124M20.1, LUZP6, TRIM43B, LGALS4, OLFM3, LRRC26, C7orf33, GAPDHP51, RP11-549A6.1, TARM1, SYCE1L, RP11-270C12.3, RP11-633G11.1, RPS3AP47, PRR23C, CTD-2651C21.3, RPL7P61, MYT1, AC138517.5, RP11-38C17.1, HMGN2P31, RP5-1055C14.6, TAAR4P, SLC22A10,
LMX1A, APOC3, RPSAP14, U82671.8, OR7C2, MEIG1, UGT1A10, C19orf81, GPR149, RP11-210H10__A.1, CEACAMP9, RP11-134E15.2, FAM24A, OR7E156P, RP11-3L10.3, CLK3P2, AC006335.11, TRIM60, RPS23P1, RP11-613M5.2, OTOL1, NPM1P30, IL22RA2, ZNF101P1, IGLVIV-66-1,
RP11-123C21.1, GCNT1P5, SMARCE1P3, ETF1P3, RAB44, OTOP2, PDE6C, RPS27P15, IGHD, RPS24P8, PRYP3, RP4-539M6.18, KCNJ16, RP11-398J16.1, SNX18P14, DNAJB5P1, CHCHD4P4, RP11-641C17.4, WNT10A, RP11-1016B18.1, RPL7P1, LCE1C, RP11-83J16.1, AF013593.1, MSMB,
OR1I1, OR4F17, MRPL15P1, PIGFP2, RP11-33I11.3, CALHM6, TOPAZ1, PRAMEF33, KRT18P50, RP11-345F18.1, RPL31P61, RP13-726E6.2, BNIP3P27, MTND2P8, POU2F3, RP1-190J20.2, SUMO2P17, GNGT2, DRD5, IGLV2-5, PRR23A, C2orf78, RPSAP67, RP5-1107A17.2, ATP5MC1P4,
IGFL1, AC090498.1, ADGRE1, B3GALT1, HNRNPA1P3, RPL31P49, RP1-59B16.1, LRAT, AQP4, GKAP1, PDYN, RP11-478C6.4, PRAMEF8, FOXO1B, FKBP4P6, SLCO1B1, RIDA, RP11-844G16.1, RP4-789D17.4, AP001052.1, MED30, RPL17P2, EEF1DP4, TEX101, ARMCX7P
